Disease: Diamond-Blackfan anemia 13
Species: Danio rerio
Database: Alliance of Genome Resources disease annotations
Description: A Diamond-Blackfan anemia that has material basis in heterozygous mutation in the RPS29 gene on chromosome 14q21.3.
Identifier: DOID:0111889
Synonyms: DBA13; RPS29-related condition; RPS29-related Diamond-Blackfan anemia
Parent terms: is a autosomal dominant disease; is a Diamond-Blackfan anemia
Evidence codes: IEA electronic annotation

Associated genes (1):
- rps29 (ribosomal protein S29): implicated via orthology, IEA based on RPS29 (Hsa)
